Organism: Gallus gallus
Source: Gene Ontology annotations
Aspect: biological process
Evidence codes: IEA electronic annotation

Genes annotated directly (1):
- STC1 (stanniocalcin 1): involved in, IEA

GO term: negative regulation of renal phosphate excretion
Any process that stops, prevents or reduces the frequency, rate or extent of renal phosphate excretion.
Identifier: GO:1903403
Synonyms: down regulation of renal phosphate excretion; down regulation of renal phosphate ion excretion; down-regulation of renal phosphate excretion; down-regulation of renal phosphate ion excretion; downregulation of renal phosphate excretion; downregulation of renal phosphate ion excretion
Parent terms: is a negative regulation of multicellular organismal process; is a regulation of renal phosphate excretion
Regulates: negatively regulates renal phosphate excretion
